Gene set: BIOCARTA_P53_PATHWAY
Species: Mus musculus
Database: MSigDB 2026.2.Mm, BioCarta pathways
Description: p53 Signaling Pathway. p53 is a transcription factor who's activity is regulated by phosphorylation. The function is p53 is to keep the cell from progressing through the cell cycle if there is damage to DNA present. It may do this in multiple ways from holding the cell at a checkpoint until repairs can be made to causing the cell to enter apoptosis if the damage cannot be repaired. The critical role of p53 is evidenced by the fact that it is mutated in a very large fraction of tumors from nearly all sources.

Members (15):
- Cdk4 (cyclin dependent kinase 4)
- Bax (BCL2-associated X protein)
- Mdm2 (MDM2 proto-oncogene)
- Timp3 (tissue inhibitor of metalloproteinase 3)
- Rb1 (RB transcriptional corepressor 1)
- Apaf1 (apoptotic peptidase activating factor 1)
- Cdk2 (cyclin dependent kinase 2)
- Bcl2 (B cell leukemia/lymphoma 2)
- Ccne1 (cyclin E1)
- Pcna (proliferating cell nuclear antigen)
- Trp53 (transformation related protein 53)
- Cdkn1a (cyclin dependent kinase inhibitor 1A)
- Gadd45a (growth arrest and DNA-damage-inducible 45 alpha)
- Ccnd1 (cyclin D1)
- E2f1 (E2F transcription factor 1)
